# hsa-miR-30e-5p (part 1 of 2)

Organism: Homo sapiens
Source: DIANA-TarBase v9

Targets supported by CLASH, HITS-CLIP (1):
ZNF207

Targets supported by CLASH, HITS-CLIP, qCLASH (1):
- TNFRSF10B (TNF receptor superfamily member 10b)

Targets supported by CLASH, PAR-CLIP, qCLASH (1):
EEF1A1

Targets supported by Chimeric fragments (9):
CEP43 FAIM KRR1 LATS1 LSM14A MFAP3 NFATC2IP RRAGC RRP36

Targets supported by Chimeric fragments, HITS-CLIP (14):
HIC2 RAP2C SFT2D2 FBXO30 RAD23B TMCC1 GTF2A1 XPO1 PEG10 FRZB KLHL15 C5orf24 PAXBP1 CBX2

Targets supported by Chimeric fragments, HITS-CLIP, PAR-CLIP (5):
EXTL2, PGM3, PURA, SPEN, STAC

Targets supported by Chimeric fragments, HITS-CLIP, PAR-CLIP, qCLASH (1):
- SLC38A2 (solute carrier family 38 member 2)

Targets supported by Chimeric fragments, PAR-CLIP (3):
- CRK (CRK proto-oncogene, adaptor protein)
- NFIB (nuclear factor I B)
- TNRC6A (trinucleotide repeat containing adaptor 6A)

Targets supported by HITS-CLIP (2934):
TMED10, DPY19L3, ADAT1, GLIPR1, MIDEAS, NBR1, ZNHIT6, C11orf68, SRP14, CYYR1, ELP1, ADD3, EXOC4, ENSG00000258830, ZFYVE26, EXTL3, NKTR, NBEA, NOVA1, RAB10, TMX2-CTNND1, DCTN4, ZMIZ1, TMEM9B, DTX2,
PLEKHH1, SNX27, VPS37A, KIF21A, SDC3, AKAP13, DYNC2I2, USP31, SLC22A5, ENSG00000287694, MTO1, B3GALT5, TPRG1L, UTY, CSRNP3, LIG4, AMER1, IFI16, PCDHA5, UPF1, EEIG1, UBE2QL1, WASHC5, NUP160, ARID3A,
NEDD4, COL9A3, ZNF460, CRBN, SLC35D2, HOOK3, PDIA3, ERMN, CTHRC1, TRIM2, TGFBR1, CLASP1, PLEC, KANSL3, SLC35B4, TMEFF2, ANO4, RAB11FIP2, ASCC3, MIA-RAB4B, ACACA, MXRA5, ASXL1, C1QL3, SNAP29,
SYT13, KIAA0040, CDKN1C, DERA, DHTKD1, CPS1, LMBRD2, GPR155, SMG1, NOA1, USP9Y, TMBIM1, PSMD2, B3GALNT1, GPR180, DYNC1LI1, ENTPD5, PTPRA, EBF2, BTAF1, RRAGA, WDR3, CNKSR2, SCN3A, ZNF106,
ENDOD1, ERC2, INSR, NLGN1, FGL2, UBL5, VDAC3, KRIT1, PDCD6, HLTF, ERBB2, TLCD4, TOM1L2, MTHFD1, AP2B1, BMP2K, VLDLR, ALB, DBF4, MYH10, UBE2I, RIPOR2, ZNF462, ASPM, P2RY1,
SNX30, FKBP15, PIK3R1, TNKS2, FANCL, FBXO33, ENSG00000268643, PGGT1B, RGCC, PIGK, E2F8, C3orf80, FCHO2, NCAPG2, RASA2, TUBGCP3, PRC1, ZNF281, LPCAT2, PPP4R3B, FOXG1, KCND3, HNRNPA3, ATP9A, SLC12A5,
B3GNT2, BHLHE40, LGALSL, ACE, TBCEL, TACC1, STXBP3, TMEM120A, ENSG00000289027, USP53, GNG10, SACM1L, DDIT3, WDR5, MAP4K3, RGS3, TPP1, ARHGEF10, YPEL5, MRS2, KDM4A, PTPN3, ALAD, DUSP11, RLIM,
YEATS4, LRP12, ABAT, PDSS1, PIGA, RPS18, PSMA5, UNC13B, SREK1, ZNF100, WWP1, SLF2, DROSHA, SEC23A, ELOVL4, KDM6A, TMED2, UAP1L1, CWC22, RPS6KB1, CPOX, DGKZ, UBE2E2, RNF121, GRHL1,
SMURF2, BICDL1, RGS5, TFPI2, NUAK1, TTC9C, TOMM70, PTPRE, GRK5, PRDX3, RAB1A, COL5A2, LARP4, EVI5, H4C5, KMT5B, EWSR1, GINM1, RASA1, FBL, EFL1, CAB39, GIGYF1, COL25A1, TSPAN13,
LRCH2, HLF, ATP2B2, MAP4, ARIH1, TMX3, GK5, AMPH, STX12, SELENOT, FGF2, GAPDH, MGAT2, POU3F2, PAX9, SETD3, MAP3K4, SLC16A1, CMTM3, LNPK, NEGR1, YY2, SEMA7A, ARHGAP19, CASK,
CTDSP2, RAPGEFL1, NEO1, ZNF280B, CHRNB1, SPRYD3, MTCH2, WASF1, C3orf18, SNAP91, FBRSL1, RAI1, MNT, KBTBD7, GUCY1A1, CXXC4, BRWD3, TRRAP, NDUFS1, GAN, NRP2, ATP6V1H, MED14, PHYHIPL, H4C13,
VEGFC, COTL1, CD59, ZNF287, POLR3G, C4orf54, POR, CAV1, AMOTL1, ASAP2, LGALS3, CORO1C, SART3, PIAS1, SUCLA2, PABPC4, NFIC, MSANTD3-TMEFF1, OXR1, DCTN2, ELOVL6, SACK1B, CDCA8, CLCF1, ARMH3,
PRUNE1, STIM2, HIPK3, SNU13, SLC71A1, PRMT1, TMX4, G3BP1, PSMD14, PAAF1, GORAB, CHMP4B, GJB6, PDS5A, MICU1, PAF1, DCX, H2BC3, KCNJ6, PODXL, FOXD1, HERC3, TNS1, COPG2, FBXO46,
CAP1, EFNB2, TMEM209, KICS2, CYCS, SNTG1, ENC1, ATF7IP, NAAA, NOTCH2, GMPR, SLC66A3, RIOX1, CFAP47, ANKRD17, KCNRG, TSPAN2, LRP1, FBN1, ENSG00000285304, MAPRE2, SYNM, SNX4, YES1, KDM2B,
ENSG00000203546, MYOZ2, GRM5, OPRK1, XRN1, LZTS2, CFAP418, WASHC4, YTHDF2, MLLT3, NFAT5, KLHL9, SRGAP3, FUBP1, ZNF184, CAPN5, GK, THRB, GARNL3, PHIP, RSPRY1, C15orf61, GLUD1, SNRPB, SGTA,
ANKRD28, PBRM1, ALG2, ONECUT2, PPP2R5E, CMC4, TRIM27, SLC9A8, NAV1, BTBD1, DSC2, GALNT12, AQR, SLC44A1, TRA2B, UBE2L6, EPC1, CHMP3, DDHD2, ATAD5, PTBP1, GOLGA8A, PCDHGC3, FAM120C, ATG13,
RAB28, MTMR10, STX17, NR2C2, RAD51D, CBX3, CYRIA, LPCAT1, SDK2, ACLY, ERCC8, LRRC7, MTIF2, EXOC6, PALLD, PALS2, MAGI2, CREB3L2, GPCPD1, KIFAP3, BRINP2, ABCC3, TP53BP2, MAT2B, DMAC2,
EML1, GARRE1, ZC3H6, PXN, ENSG00000285589, RCAN1, CABIN1, RREB1, KDM3A, GPATCH8, LSM11, LRP1B, RET, PTDSS1, PIGN, BTBD10, YBX1, TNPO1, ZFHX4, COXFA4, RAP2B, SBDS, IGF2R, PPP2R2B, ALDH3A2,
EVA1C, DPYD, MACO1, ELOVL2, S1PR3, MPV17L2, CASD1, SOWAHA, MOCS3, VPS29, ZCRB1, ZFAND6, EXO1, RIPK1, PSMD7, SEC23IP, EIF4B, KAT6A, TTBK2, GMPS, USP7, PTAR1, SEC63, BEND3, DNAJC25-GNG10,
UQCRB, NAT10, POLR2D, DDX46, SPEF2, HSPH1, IREB2, CITED2, NAPG, GRIN2A, BACH2, TNIK, GCOM1, EPS15, ARFGEF3, CFAP298, SMPD3, AP1AR, SGPP2, KBTBD11-OT1, BCCIP, CDYL, LRCH1, ICA1, RPRD2,
C1QC, PDGFRA, EIF3CL, MOB4, SIPA1L2, PGAP1, INTS6, QSER1, NSA2, AMOTL2, ACSL6, VMP1, CALB2, ZNRF2, FGFBP3, DOLK, PCDHA3, CNNM4, ASXL3, ENSG00000284431, NUDT14, NUDT19, UBR3, SPART, PPIP5K2,
SCN1A, SQLE, NFASC, ATP5MF-PTCD1, ENSG00000283765, PPIL4, SHANK2, TAPT1, ARID4A, KRCC1, SEC14L1, RNF144B, APBA1, APMAP, SNX16, USF3, INIP, TCP1, SMG7, EMC1, CDK17, SEZ6L, RLF, HACE1, POLQ,
ADAM33, HS3ST1, MPHOSPH8, PDXP, ERMP1, SUPT16H, ADGRF5, LBR, ZNF567, GAR1, TMEFF1, ICE2, DENND4A, NTN4, TENT2, ENSG00000255508, SLC25A16, PCNT, GART, URB2, RAB3C, KCNK1, GTF2IRD1, PANK1, GMNN,
DNAJC3, FBN2, PCYOX1, FRRS1L, PLBD2, PI4K2B, ENSG00000273217, FKTN, ZNF280D, EIF3J, UBE2J1, RNF114, YARS1, PGM2L1, PPP4R4, TM9SF2, KIF15, MYPN, OSBPL1A, ATP11B, NNT, RANBP6, TMEM127, PRKCE, FBXO42,
ARID1A, BCL2L2, ALCAM, RPL4, CAMK2N1, SSR3, SGPP1, PER3, C5orf22, LYSMD3, PCDHAC1, ROBO2, FOCAD, SOBP, AGFG1, STIP1, PI4KA, E2F5, KPNA5, TBC1D22B, TOP1, STARD3, BUB1B, TENM3, RNF2,
RAB11FIP3, SLC16A14, PPP1R12A, OGDH, RBL1, PAPSS1, DNER, SMG8, C19orf12, PLEKHG1, RTCB, PIP4P2, ZMYM1, POLR2B, PTP4A1, DYNLL2, NRGN, PLCXD3, ZFAND3, PON2, PDIA4, ATP5MJ, MBD2, EIF4G3, TRAM1L1,
CENATAC, VAV3, TMEM167B, RPGR, HOXC8, WBP4, TMEM87A, RAN, BRIP1, SENP3-EIF4A1, CDK13, ADGRB2, METTL9, MFSD6, SETD1B, ARL6IP5, MYL12A, EIF1B, RNMT, DLG2, UBE2V1, EXOC6B, GTF3C4, TYW3, ST7,
GNAI3, CCAR1, RPGRIP1L, WDFY3, WDR36, PRRX1, USP27X, CADM4, TMEM170B, CYP7B1, MTCL1, ENSG00000288000, SOCS5, AKIRIN2, SIN3A, WDR20, TRPC1, HEATR5B, EFR3A, MCCC1, CD9, PLEKHO2, SAMD4A, ATP5PO, FBXL4,
FMNL2, TTLL4, ARMC1, RAB11B, GPR137C, TDP2, STK38L, TEX10, BTC, PANK3, FBXL5, ARNT2, BCOR, NSG1, GPHN, HIF1A, ZMAT3, ATP8B1, HMGCS1, DIP2C, SLC40A1, ZFHX3, ENSG00000285991, POMK, GBE1,
ENSG00000285827, HNRNPDL, KCNQ5, RBM15, GCGR, MBOAT1, SCAF11, ZDHHC2, SP3, MECOM, IER3IP1, TIMP3, SH3GL1, INSIG2, G6PC2, CBR4, ILF3, NDFIP1, SPATA2, DENND1A, MPI, ENSG00000267120, DPY19L2, RHEB, TRAPPC10,
NFX1, RBM8A, FNBP1L, WSB1, TOX, NISCH, HNRNPH1, MAST4, LIG3, BCAS3, NDRG2, IL10RB, DAAM1, RBM4B, RIC8B, SGMS2, AGAP1, SLC4A8, LRRC28, SSX2IP, CCT8, FRRS1, LRRK2, TTN, PPAT,
GNG12, NAA16, CEACAM6, PGRMC1, MATR3, ZNF133, IFIT1, TRIM23, DELE1, PEX5L, AP2S1, MYBPC3, SIDT1, RPF1, WDR6, NT5C3A, TOM1, SMARCE1, BTBD3, SLC5A11, ZCCHC24, MEX3B, GPD1L, PDLIM5, PTK2,
FADS2, NEIL3, CDC27, NUDT12, EXT1, ARGLU1, MYEF2, FAM111B, NUP133, ANKFY1, ARHGAP11A-SCG5, CAAP1, GTPBP10, DNAJB1, NAP1L2, MRPL42, ABCA1, HAS2, INPP4A, ADAMTS1, SEMA4D, SORBS1, RBM25, MYO18A, ETFA,
COL12A1, ERAL1, SRSF2, FRY, ENSG00000288637, RAB6C, DIAPH2, MED12L, DPP10, RESF1, TMPO, TWF1, PRKAG2, GSK3B, SMIM48, ENSG00000173867, ITPR1, ITGB1BP1, COL6A3, PPM1D, KLHL24, PCGF5, STAT1, RNF175, LRRC55,
PXDN, BDP1, ATP2B1, EPB41L3, SPHKAP, MON1A, RSBN1, DCTN6, CLSPN, SLC19A2, VEZT, DOCK9, CD99L2, PER2, ABCB7, ZFP91, MMS22L, HIVEP1, DHX16, CLCN5, MIOS, XPO5, FAT3, TCF7L2, NEDD4L,
PLK3, PANX1, MAP3K21, EPB41L2, H1-0, NCK1, ENSG00000266302, RNFT1, SAMD9, CALCRL, BRAF, SNAI2, KLHL42, TFRC, MINDY2, PDK4, SLC43A2, STYK1, EMC4, ZBTB34, RIMS2, LIN54, SMG5, IL21R, TPP2,
SFRP1, ABI2, SS18L1, SKI, TENT4B, SLC25A37, SON, IBTK, ZNF816, FAT4, IRF2BP1, MYOF, RUNX1T1, ARFIP1, KIF24, DPYSL3, NRCAM, PPP2R5C, FAM114A1, PLAA, NEURL1B, TMEM200C, UIMC1, SLC36A4, MARCKSL1,
ANKRD44, MYH11, ARHGAP29, AVPR1A, ASPH, KIF23, ENSG00000288725, ENSG00000265303, NSUN4, AGBL2, DYRK1A, DPY19L1, ARF3, USP24, SMAD1, DISP1, TUBE1, COPB2, STRBP, ITGB8, RIT1, GALNT17, UBA6, USP9X, HAUS5,
SYN2, PCDHA4, MED26, WRNIP1, DHX15, SCRT2, ATF7-NPFF, SVIL, CAMK1D, RAMAC, SEPTIN10, DZIP1, MN1, IPO5, LDB2, ZCCHC3, PDCD6IP, CFDP1, SMARCD1, ELL2, POSTN, CPQ, ATP9B, TMEM161B, IGFLR1,
PLEKHF2, CCNA2, LUC7L3, ESCO1, SLK, SEC62, MIMS2, DST, TASOR, TMEM128, TASOR2, ZBTB20, PTCH1, ITGB5, ELMOD2, IFRD2, CAMKK2, EPHA5, RFFL, TMEM185A, DENR, RGS2, ZBTB8A, INTS3, ENSG00000255872,
TTC28, CYB561, CCDC152, PRRT2, ZNF451, NAB1, SLC35C1, MROH1, PEX3, HNRNPA2B1, TRAM2, DLGAP1, HSD17B11, TARDBP, CCSAP, SLTM, UBE2D1, ESF1, PPP2R2D, NCAPH, STK17B, UBR1, INSIG1, MARK1, PTK2B,
PHC3, SDAD1, ATG4C, RBMXL1, KANK2, RNF139, CEMIP2, CTIF, KIAA1671, NMNAT2, NELL2, NEMP2, SIAH2, NR3C1, SLC25A14, DCP1A, RAB22A, SLC5A3, JKAMP, RANBP9, KDELR1, CCR9, TTC9, UBTD2, RAB3GAP1,
DNMBP, ZNF654, DNAJC2, CLOCK, JAG2, EFCAB14, TNFSF9, LIPG, FER, DBT, ZC3HAV1, MMGT1, EXT2, RASEF, SLMAP, TM9SF4, SCRN1, KARS1, SGMS1, REEP1, SAV1, ITGA2, PRSS12, GTF3C1, ADNP,
LMNB1, STT3B, CAMKV, IMPACT, COL27A1, ELL, FBXW7, NDST3, MAGI1, MRPL39, CTNNB1, EIF5, CCNF, SLC35B2, STOX2, TMTC3, MRI1, PNMA1, NSUN3, RAP1GDS1, FOXP4, MYO1D, PPP2CA, CTTNBP2, SLC38A12,
H3C10, RETREG3, GLUL, FAM149B1, CDK16, ZNF354C, E2F3, SCAF8, TASP1, SPOPL, BUB1, TMEM101, RASSF1, ABCC2, NR5A2, PTPN4, STK10, TMOD1, BMI1, CACNA2D1, ESYT2, SYBU, TBC1D8B, PGAP4, BFAR,
ATP2C1, ADCY1, MAPK9, LRFN5, ST18, FAM120B, RBM39, ASAH1, GPBP1L1, UCHL1, WWP2, SETD2, DNAJA3, SYNPO, FHIP1A, RPL7L1, GUCY1A2, NDRG4, KLF11, GPR37L1, XRCC6, ZNF521, KHNYN, SLC4A7, USP38,
MRPL22, ETV1, ZNF597, SACK1F, IFT57, PHLPP1, CUL5, GPM6A, NSD2, SMAD2, BROX, ZNF585B, PLXNC1, PEG3, NAMPT, FAXC, BTBD9, SLC38A5, TIA1, CHL1, SYNJ2, NGLY1, INSM1, DHX38, SDR42E1,
RRM2B, AKAP9, RNF167, TRIM56, INO80D, SCN8A, BCL9L, ZNF148, ECPAS, FOXJ3, ROCK2, IARS1, NADSYN1, DMAC2L, FBXL16, TRAK2, TWSG1, CAPN2, PTPDC1, FUT9, AXL, SLC25A46, GOLPH3, ELAVL1, METTL1,
DDX23, SLC7A2, HERC1, VPS39, BTG1, RSF1, MYO9B, CSMD1, SMURF1, DRG2, ZMIZ2, PLOD2, PEA15, NKRF, SUSD6, USP45, SPIDR, ERBB3, EFHD2, TTLL11, HECW1, CDC6, POLA2, SEC31A, PRPS1,
ZFY, ENSG00000285816, ZNF512, DOCK4, MYT1L, GPRASP2, ARL8B, BTBD8, GLI2, CUL4B, ARHGEF3, NR6A1, UBFD1, DIAPH1, SMC2, TIMCC, GBA1, LOC128092250, ZSWIM6, ZBTB47, ABCG2, AP4E1, SEC24C, AFM, CPNE3,
KLHDC2, OXA1L, WDR75, TMEM170A, RAB6A, RAE1, UBE3C, TCEAL9, DDX52, BLOC1S5-TXNDC5, DOP1A, TAB3, SUB1, FAF1, MYLK, USP46, F2R, DUSP1, USPL1, ZNF584, RPS6KA3, NSD3, TSPYL4, C6orf136, RABL6,
PUS7L, RNF152, RPA1, FANCA, PCDH7, ATP6V1A, ROBO1, BAZ1B, RCOR3, UBE2O, PCDHA9, EPHA6, ENSG00000272897, GPR137B, GGNBP2, DENND5B, IFT140, MARCHF7, PRRG1, RFX3, UBP1, UBQLN1, DUS4L-BCAP29, PDE8A, STK4,
GTF2H1, CDK19, ATF1, KLF6, LONRF2, PITPNM3, NEFM, GLG1, PREPL, PCDHA10, AFAP1L2, ASB3, TAGLN3, RFX6, SYAP1, NAALAD2, MTPN, ZDBF2, VDAC1, TRIM37, JDP2, DIXDC1, CRACD, SIX4, PLPP6,
GPR107, PRKCB, GNPTAB, STAM, DDX42, ENAH, TRIO, ENSG00000272617, TSNAX, CALU, TPR, AKAP11, IL6ST, BCL11B, GOLGB1, PDE3A, UBR4, LARGE1, ABRACL, FOXJ2, TUBA4A, LAMC1, LAMB2, NACC1, RAB4A,
NCBP1, UBQLN2, SIM1, DDX6, U2SURP, ZNF704, B3GALT2, USP48, F2RL1, GPR34, PTPN13, RYR2, ECT2, UTRN, SCAMP5, HGSNAT, POLK, WDR90, STYX, RELN, MAMLD1, CPEB4, TIMP1, KLHL11, FAM171A1,
UBE2W, SCARA5, IQGAP1, BIRC2, DNMT3A, KATNAL1, SCYL3, SLC38A1, LGR4, PHLPP2, GALC, SNX6, B3GALNT2, CRTC1, TMEM121B, EPS8, MPHOSPH9, ADARB1, NETO2, PIM1, PITRM1, FERMT2, CTNNA2, ENSG00000289697, PRUNE2,
ADGRE5, CEPT1, SLITRK1, RPS16, PSMD5, PPIP5K1, PRLR, TMOD3, NDUFA6, ARHGAP21, MARK3, HEATR5A, CEP170B, PGBD1, EFTUD2, DDX56, ADGRL4, TRIM44, DIAPH3, NET1, SRSF6, PCDHA2, PLXNB2, ARHGEF18, TRAP1,
PNPT1, CACNG2, FLOT1, RAB12, CADPS, RFTN1, NUP210, PPM1L, PLOD1, BMP6, KRT222, PHAF1, ARRDC4, RMC1, SYNPO2, TOMM40, KIAA1549, ANKHD1, ARL17B, BPNT2, SH3GL2, PURB, ETNK1, ATPSCKMT, GPBP1,
ITFG1, MLLT6, CNTN1, CNTNAP4, TLN2, TMEM50A, MSH6, LPIN2, SERINC3, USP47, CTH, LMO7, GSS, SLC25A39, SEC24B, ASB1, ENSG00000283761, HMGXB4, AFTPH, PCDHA6, TMEM131, CHSY1, DYNC1H1, ELK4, NAA35,
LACC1, BCL2L11, RBM5, SPRING1, PYGO1, GATAD1, FBXL20, AFF3, PTK7, ACTR2, HECTD1, TTC13, BSN, HMGA2, NEK4, THUMPD3, PARVA, PDF, ZNF527, HIVEP2, SHTN1, KNTC1, CCNL2, CREBRF, ACADSB,
PACC1, ARID2, CKS1B, CMIP, ANKRD12, INHBB, MED23, EPRS1, AGO1, PCDHA12, ZFYVE28, RAD54L, TJP1, ARPP21, PIK3R3, GGPS1, DNAH7, CRKL, PPID, NCAM2, AP3M1, NUCB2, RPS8, SIRPA, SELENOP,
SNX3, SMARCA2, CUX2, AARS1, ZNF283, PSMD12, VWA5A, KTN1, ATP7A, PIGS, ADAM10, TPM4, MBTPS2, GMFB, SYNJ2BP, ANGPT2, GPD2, PCDHA13, NADK2, UTP6, ZNF711, SEC61A1, FAM135A, PDK3, SERP1,
PTPRK, ARID4B, ATAT1, GSTCD, DCAF6, NT5E, MAP2K1, RAB32, USP42, CSGALNACT1, ADGRG6, ZNF655, HDX, TGFBR2, GNAQ, APH1A, BAHD1, PLSCR1, HNRNPUL2, ENSG00000288258, CDYL2, MACF1, ZBTB35, ACVR2A, SLITRK2,
RABGAP1, SENP7, ENSG00000285901, SORT1, DLX1, GSKIP, MCM3AP, MCTP1, MRPL35, CDK15, CHD8, DYNC2H1, BRPF3, RNF220, SYNE1, CSE1L, CDC5L, CLK1, LMTK2, NTRK3, DAG1, SORCS1, TMEM135, MAPT, FAM13C,
KLHL5, NME3, MAST3, MAP1LC3B, PAM, LSM8, TENM2, LATS2, NUP107, PCDHA8, LYRM7, DEK, NALCN, MAP3K2, SPIN4, DDB1, SEMA5A, EBAG9, SLC39A11, FCHSD2, CPT1A, SLC32A1, CDK2, ELOVL7, UBR5,
CKAP5, UNC13A, ECH1, RAB5A, ZBTB16, ACTR3B, PXK, RBM41, PRMT3, DYNC2LI1, CLASP2, KIF16B, ITPRIPL2, KPNA6, LRRC4, DCAF10, MICU3, PTPRO, IFIH1, OSGIN2, MDH1, CIT, EPB41L5, ZDHHC21, BRD8,
QTMAN, ITGB3, PATL1, TMEM184B, LDLRAP1, CSNK2A1, PRKAA1, APAF1, PIK3CB, OAT, CPEB3, CHKA, ABL1, CD99, WDR19, MOBP, SNX13, PTX3, ZNF585A, TMEM150C, RBM15B, MOGS, NAA30, TNS3, DNAJC8,
SLC39A12, MCAT, KCTD3, TCERG1, IFNAR2-IL10RB, MFF, SCN3B, KCNN2, TUT4, PSMA1, MDFIC, PWWP2A, RC3H1, RRP1B, CCDC90B, ARFGEF2, ANXA5, ANP32A, TTC3, ERO1B, PMAIP1, NCAPG, GPR176, BRCA1, ARNT,
CPEB2, RTN1, SPRY4, FOXN3, DMTF1, PNN, SNTB1, PIK3R2, PITPNA, MED17, PLAG1, UVRAG, XPO6, ESRP1, NMT1, PHAX, MDN1, NEXN, KIDINS220, MTURN, FARP1, TEX9, ENSG00000266728, MAST2, HSPA1A,
RAP1A, HADH, ZNF480, TBCB, ZNF883, PAK2, HTT, CDH11, YTHDC1, NUP37, SRP19, PGP, SUV39H2, RRAD, TUBB4A, PTPN20, AMIGO2, EAF1, DSTYK, BTRC, TANC2, B4GALT3, XRN2, LPP, GABBR1,
GABPB2, NPC1, TMEM151B, BORCS5, FHOD3, VCAN, EYA4, DUSP4, EMC2, JAKMIP3, NEK10, ARID5B, ABHD13, USP25, COPS6, NSF, TSPAN33, ARHGAP11A, DPYSL2, NIPA1, ZFP1, ENSG00000270149, PDE7B, RPL41, SLC30A7,
DDX31, AK5, TICRR, SLC2A12, PVALB, BBS2, RNF19A, GCN1, XRCC5, GPATCH2L, EBF3, MOG, ZNF536, SPRED1, ALDOB, TPT1, PRDM5, ARPC5, MAN2A1, PLCB4, RAB9B, CAMSAP1, PLPPR2, MYL6, TMEM8B,
RRP15, NFYB, PCDHAC2, SLC1A5, DNM1L, HBP1, ENSG00000266086, RAC1, USP6NL, CEP290, KCNH7, IGSF10, LRP4, TADA2A, PMPCA, TMED5, SLC2A13, CERS6, CD164, ARHGEF9, GTF2B, SETDB1, CDC50A, GGACT, ATM,
ENSG00000263020, PTPRM, VPS41, TM2D2, USP21, ANKMY2, UGDH, SEMA4F, RIOK2, RALBP1, NRAP, GFOD1, RSL1D1, NKAIN2, CEP19, KIF21B, EOGT, JAZF1, ZFYVE9, ADAM11, MGA, CDC16, HTR1F, WDR35, ZW10,
BRI3BP, SETDB2, AGO4, KLHL18, CCN2, MGME1, FAR1, ZNF609, FAM169A, KCND2, RRAS2, TCIM, DDOST, NFXL1, LACTB, SMIM14, RHOBTB3, SGTB, RPS10-NUDT3, KSR2, TGIF2, DDX17, WDFY2, ADCY9, FIGNL2,
STX7, HERC2, ZNRF1, DLGAP2, ZFAND4, HTRA1, CHIC2, ZZZ3, ERI2, JADE3, PPP1R9A, BEX1, CRY2, ACSL3, TMTC1, PREX1, ATG4B, SPTLC3, RALGPS2, PABIR2, TXLNG, ATP8A2, MRTFB, JAKMIP2, EPHB2,
CENPC, SHISA5, KPNA3, ENSG00000286001, PHF3, INPP5B, RXRA, CLEC14A, EIF1AY, XPR1, GFPT1, PARD3, LGR5, MRPS2, LMO4, FAM13B, UGGT1, SCAI, SFMBT1, NAGLU, RBM17, NAA25, KCNC2, GRM3, FGD4,
SEC16A, PHKA1, RUFY1, PRKCA, FAM111A, PCSK1, NECTIN3, CREB1, IGFBP7, SYNDIG1, SSBP1, HNRNPR, ING2, MSS51, RPL36A-HNRNPH2, TBPL1, MSANTD2, ITM2B, LIMCH1, AAGAB, MACIR, PTGES3, CCNG1, SLC25A36, URB1,
TRMT10C, SYNE2, H2BC11, PARP8, USP16, PTPN11, MON2, MORC3, ZNF317, CD151, RCOR1, DHX8, ENTPD2, ENSG00000285542, SLC35B3, TMEM41B, SEPTIN7, SCD5, AKR1A1, ARHGAP5, PPTC7, LAMB1, USP2, MARF1, PRPS2,
PRDM8, GABRB2, ZNF449, SORBS2, UNC80, MXI1, SHOC2, ENSG00000260836, LARS1, ACVR1, TYW1, MLPH, NAP1L3, SLC35D2-HSD17B3, ZC3H15, AFP, SLC25A40, MKRN1, KIAA0408, VMA21, ADAMTS9, CCNB1, TTYH3, RCL1, RAPGEF6,
MAP4K5, VAPB, UQCRFS1, SLC24A2, HP1BP3, DDX3Y, R3HDM2, AHSA1, KLHL1, MYO6, HNRNPM, GIT2, BECN1, CRAMP1, KPNA1, USP14, ENPP2, ARHGAP42, DICER1, TEAD1, RNF185, TMEM121, PSMG1, FBXO21, COPS2,
DOCK10, ADGRD1, LRBA, MAPK1, FOXQ1, CIRBP, ZBTB2, SURF4, CCDC47, MSI1, GAPVD1, ESPN, RAB35, TMEM131L, VIRMA, MYZAP, FBXW11, SUPT7L, MAP1B, ZNF737, DAGLB, ZNF426, RMDN2, YIPF5, CACNB1,
ENSG00000256206, CENPI, UBR2, SBNO1, TMEM263, SCML2, BDNF, NUP214, KIAA0825, DNA2, CBX5, TVP23B, VPS45, PCNX3, SMIM13, CREG1, CCND1, CPNE8, SYNGR3, SPRY2, POU3F3, SENP5, CMAS, CAT, LSS,
HECTD2, MBTPS1, OLFM3, POLR3E, ENSG00000258677, ALG5, SPCS3, ARHGAP19-SLIT1, ADCYAP1, BLTP1, ENSG00000255330, ODR4, GRIN2B, UBE2A, PTEN, CHST15, ID4, CREBL2, FCF1, ENSG00000288674, MSANTD4, THAP12, ENSG00000268173, DMXL2, ENTPD7,
FRMD6, IL17RA, KLF12, USO1, CARMIL1, EEA1, FLT1, LHFPL2, PPP1R12B, PHF20, ETS1, ENSG00000290315, CNNM3, CLINT1, PSMB5, PSME3IP1, DDX19B, EPHA3, EIF2S1, GNAL, AR, SND1, ARL4C, KIT, CPSF7,
EIF2AK3, ENSG00000284057, SRFBP1, NEIL2, FOXO3, TM4SF1, TAOK3, STXBP5L, CNTN4, CATSPERT, CAMK2N2, RMDN1, DENND5A, WDR47, RASGRF2, SACS, PEAK1, MACROH2A1, PTPN12, CMTR2, ARHGAP26, ZBTB26, STAT5B, TRIP12, HTATSF1
